Organism: Homo sapiens
Source: DSigDB
Evidence: PubChem bioassay activity

Targets (4):
- CXCL8 (C-X-C motif chemokine ligand 8): Potency 42.1632 uM
- CYP3A4 (cytochrome P450 family 3 subfamily A member 4): Potency 3.1623 uM
- NFE2L2 (NFE2 like bZIP transcription factor 2): Potency 66.8242 uM
- NR1H4 (nuclear receptor subfamily 1 group H member 4)

Compound: aldrin
